Organism: Xenopus tropicalis
Source: Alliance of Genome Resources disease annotations
Evidence codes: IEA electronic annotation

Associated genes (43):
- mhc1-uba16.3 (major histocompatibility complex, class 1, UB alpha chain, subfamily 16, member 3): implicated via orthology, IEA based on HLA-A (Hsa)
- LOC101734387 (major histocompatibility complex class I-related gene protein-like): implicated via orthology, IEA based on HLA-A (Hsa)
- mr1l (major histocompatibility complex, class I-related like): implicated via orthology, IEA based on HLA-A (Hsa)
- ano1 (anoctamin 1, calcium activated chloride channel): implicated via orthology, IEA based on ANO1 (Hsa)
- mhc1-uba7.3 (major histocompatibility complex, class 1, UB alpha chain, subfamily 7, member 3): implicated via orthology, IEA based on HLA-A (Hsa)
- mhc1-uba13.2 (major histocompatibility complex, class 1, UB alpha chain, subfamily 13, member 2): implicated via orthology, IEA based on HLA-A (Hsa)
- mhc1-uba2 (major histocompatibility complex, class 1, UB alpha chain, subfamily 2, member 1): implicated via orthology, IEA based on HLA-A (Hsa)
- mhc1-uba7.5 (major histocompatibility complex, class 1, UB alpha chain, subfamily 7, member 5): implicated via orthology, IEA based on HLA-A (Hsa)
- mhc1-uba4 (major histocompatibility complex, class 1, UB alpha chain, subfamily 4): implicated via orthology, IEA based on HLA-A (Hsa)
- rnf213 (ring finger protein 213): implicated via orthology, IEA based on RNF213 (Hsa); IEA based on Rnf213 (Mmu)
- mhc1-uda (major histocompatibility complex, class 1, UD alpha chain): implicated via orthology, IEA based on HLA-A (Hsa)
- mhc1-uba7.4 (major histocompatibility complex, class 1, UB alpha chain, subfamily 7, member 4): implicated via orthology, IEA based on HLA-A (Hsa)
- mhc1-uba2.2 (major histocompatibility complex, class 1, UB alpha chain, subfamily 2, member 2): implicated via orthology, IEA based on HLA-A (Hsa)
- mhc1-uba7.6 (major histocompatibility complex, class 1, UB alpha chain, subfamily 7, member 6): implicated via orthology, IEA based on HLA-A (Hsa)
- gucy1a1 (guanylate cyclase 1 soluble subunit alpha 1): implicated via orthology, IEA based on GUCY1A1 (Hsa)
- MGC75582 (MGC75582, possible similarity to act2): implicated via orthology, IEA based on ACT1 (Sce)
- nos3 (nitric oxide synthase 3): implicated via orthology, IEA based on NOS3 (Hsa)
- mhc1-uba7.2 (major histocompatibility complex, class 1, UB alpha chain, subfamily 7, member 2): implicated via orthology, IEA based on HLA-A (Hsa)
- mhc1-uba13.4 (major histocompatibility complex, class 1, UB alpha chain, subfamily 13, member 4): implicated via orthology, IEA based on HLA-A (Hsa)
- mhc1-uba15 (major histocompatibility complex, class 1, UB alpha chain, subfamily 15): implicated via orthology, IEA based on HLA-A (Hsa)
- actg1 (actin gamma 1): implicated via orthology, IEA based on ACT1 (Sce)
- LOC100490728 (major histocompatibility complex class I-related gene protein-like): implicated via orthology, IEA based on HLA-A (Hsa)
- phactr1 (phosphatase and actin regulator 1): implicated via orthology, IEA based on PHACTR1 (Hsa)
- acta2 (actin alpha 2, smooth muscle): implicated via orthology, IEA based on ACT1 (Sce), ACTA2 (Hsa)
- azgp1 (provisional) (alpha-2-glycoprotein 1, zinc-binding (provisional)): implicated via orthology, IEA based on HLA-A (Hsa)
- mhc1-uba16 (major histocompatibility complex, class 1, UB alpha chain, subfamily 16, member 1): implicated via orthology, IEA based on HLA-A (Hsa)
- mhc1-uba1.2 (major histocompatibility complex, class 1, UB alpha chain, subfamily 1, member 2): implicated via orthology, IEA based on HLA-A (Hsa)
- timp2 (TIMP metallopeptidase inhibitor 2): implicated via orthology, IEA based on TIMP2 (Hsa)
- acta1 (actin, alpha 1, skeletal muscle): implicated via orthology, IEA based on ACT1 (Sce)
- mhc1-uba16.4 (major histocompatibility complex, class 1, UB alpha chain, subfamily 16, member 4): implicated via orthology, IEA based on HLA-A (Hsa)
- actc1 (actin, alpha, cardiac muscle 1): implicated via orthology, IEA based on ACT1 (Sce)
- mhc1-uba16.2 (major histocompatibility complex, class 1, UB alpha chain, subfamily 16 member 2): implicated via orthology, IEA based on HLA-A (Hsa)
- mhc1-uba13.5 (major histocompatibility complex, class 1, UB alpha chain, subfamily 13, member 5): implicated via orthology, IEA based on HLA-A (Hsa)
- mhc1-uba13 (major histocompatibility complex, class 1, UB alpha chain, subfamily 13, member 1): implicated via orthology, IEA based on HLA-A (Hsa)
- mhc1-uba5 (major histocompatibility complex, class 1, UB alpha chain, subfamily 5): implicated via orthology, IEA based on HLA-A (Hsa)
- mhc1-uaa (major histocompatibility complex, class I, UA alpha chain): implicated via orthology, IEA based on HLA-A (Hsa)
- mhc1-uba14 (major histocompatibility complex, class 1, UB alpha chain, subfamily 14): implicated via orthology, IEA based on HLA-A (Hsa)
- mhc1-uba6 (major histocompatibility complex, class 1, UB alpha chain, subfamily 6, member 1): implicated via orthology, IEA based on HLA-A (Hsa)
- acta4 (actin alpha 4): implicated via orthology, IEA based on ACT1 (Sce)
- mhc1-uba13.3 (major histocompatibility complex, class 1, UB alpha chain, subfamily 13, member 3): implicated via orthology, IEA based on HLA-A (Hsa)
- actb (actin, beta): implicated via orthology, IEA based on ACT1 (Sce)
- mhc1-uba12 (major histocompatibility complex, class 1, UB alpha chain, subfamily 12): implicated via orthology, IEA based on HLA-A (Hsa)
- mhc1-uca (major histocompatibility complex, class 1, UC alpha chain): implicated via orthology, IEA based on HLA-A (Hsa)

Disease: Moyamoya disease
A cerebral arterial disease characterized by constriction of certain arteries at the base of the brain. Blood flow is blocked by the constriction and also by blood clots.
Identifier: DOID:13099
Synonyms: cerebrovascular Moyamoya disease; classic Moyamoya disease; Moya Moya disease; Moyamoya syndrome; MYMY; progressive intracranial arterial occlusion
Parent terms: is a carotid artery disease; is a cerebral arterial disease; is a Arterial Occlusive Diseases
